TSC22D4 human tf ARCHS4 coexpression
Homo sapiens, Enrichr library ARCHS4 TFs Coexp

Set type: genes whose expression correlates most with the named gene across public RNA-seq samples
Resource: http://amp.pharm.mssm.edu/archs4

Genes (299):
RNF44, FGR, CRTC2, PREX1, WBP2, RALGDS, BCL6, PTK2B, S1PR4, DNAJB2, HLA-C, ANAPC2, KLF13, SUN2, PSTPIP1, TFEB, CIC, RAC2, DEF6, TNFRSF10C, EHBP1L1, CARNS1, LGALS9, BCAN, PARVG,
THRA, FZR1, PARP10, SH2B1, HCLS1, SPOCK2, UBXN6, ARHGAP30, TMC8, RAB43, SBF1, SHKBP1, DCAF15, RAPGEF1, MAPK8IP3, UPF1, IL17RA, FMNL1, LENG8, ABTB1, LILRB3, ARHGAP9, RASSF5, SH3BP1, CYTH4,
TAOK2, THEMIS2, ZMIZ2, DNM2, PPP1R12C, SELPLG, NFAM1, OGFR, XAB2, OLIG2, CCM2, TLE5, WDTC1, MINK1, LRRC25, GPSM3, PLEKHB1, KCNAB2, MED15, HIP1R, PBXIP1, RIN3, ABR, PLEKHM2, STXBP2,
HLA-B, TRABD, MAP3K3, OLIG1, PITPNM1, PPM1M, MYO1F, LSP1, GIT1, SIGLEC5, MGAT1, ADAM8, SASH3, CYTH1, BTBD2, ARRB2, COTL1, MAG, ATXN7L3, GMIP, TFE3, PAQR6, KLF16, DOK3, NBEAL2,
ARRDC2, ARHGEF2, MOB3A, CCDC88B, GPRC5B, NCF4, RAB5C, TBC1D10C, RPS6KA4, NCF2, OSCAR, ZBTB7B, NCF1C, NUCB1, AP5B1, ADGRE5, AKNA, HCK, GRK2, GAK, TMEM94, RASSF2, RASGRP2, DGKZ, TNFRSF1B,
FAM157A, LMTK1, CTDSP1, MXD4, TAP1, SEPTIN9, CAMTA2, LIMD2, MYO1G, ARHGDIA, ANXA11, FAM53B, MAP7D1, HLA-E, TNFSF12, MYO9B, LRCH4, TYK2, SCAF1, GRINA, CYBA, PLXNB3, NOP53, ITGAX, ADCYAP1R1,
ITGB2, PPP1R18, ARAP1, SIPA1, ABHD17A, ADD1, ATP2A3, SH3BP5L, ADGRG3, PXN, EFHD2, ARHGEF18, CORO7, PTPN6, RGS19, CCND3, PIK3CD, USF2, TMEM259, PNPLA6, ALOX5, RPS6KA1, ZNF865, ZYX, EML3,
ABCA2, FAM78A, PACS1, TCIRG1, SOX8, PPP1R9B, FGD3, MTSS2, DAAM2, ATG16L2, FBRS, SBNO2, ARHGAP4, GNAI2, YPEL3, WIPF1, NACC2, MAN2A2, ARHGEF1, MMP25, KLF2, PPP6R1, SMAP2, ZNF276, TMC6,
DPP7, SIRPA, NDOR1, RASGRP4, LRP10, LMF2, STK40, HLA-A, SECTM1, PRKCD, HDAC10, NLRP1, UNC13D, SH3GLB2, RNPEPL1, FKBP8, ITPK1, ZDHHC18, PLEKHO2, PLCB2, WAS, SEMA4D, STK11, UBALD2, REXO1,
XPO6, APBB1IP, MBD6, FOXO4, SNRNP70, RGS14, NDRG2, PHC2, CSF2RB, VSIR, R3HDM4, CSK, NCF1B, RHOG, CORO1A, TGFB1, CSNK1G2, ITPKB, NCF1, LAPTM5, MBOAT7, FLOT2, AC018755.18, FCGR3A, ZNF316,
CFP, GRK6, DENND4B, ABCA7, CEACAM3, MAP3K11, TNFRSF14, SPI1, IMPDH1, WDR81, DPEP2, RNF166, TTYH2, GNB2, LFNG, ICAM3, PTGDS, PIP5K1C, CXCR2, VASP, RARA, ACAP3, PBX2, CLASRP, STAT6,
ARHGAP45, MED25, FPR1, PCDHGC3, PRR14, TRAPPC14, MLLT6, PKN1, AMPD2, STAT5B, CXCR1, ARHGAP27, ITM2B, CLCN7, IQSEC1, TYMP, SAP25, SLC12A9, KCNJ10, GFAP, C19orf38, RASAL3, CYBC1, NADK
